hereditary spastic paraplegia 70
Danio rerio, Alliance of Genome Resources disease annotations

A hereditary spastic paraplegia characterized by infantile onset of motor delay and difficulties walking due to spasticity of the lower limbs that has material basis in compound heterozygous mutation in the MARS1 gene on chromosome 12q13.3.

Identifier: DOID:0070454
Synonyms: autosomal recessive spastic paraplegia 70; SPG70
Parent terms: is a autosomal recessive disease; is a hereditary spastic paraplegia
Evidence codes: IEA electronic annotation

Associated genes (1):
- mars1 (methionyl-tRNA synthetase 1): implicated via orthology, IEA based on MARS1 (Hsa)
